Compound: SB-282852
Species: Homo sapiens
Database: Probes & Drugs

Targets (9):
- CSNK1D (casein kinase 1 delta): inhibitor; biochemical pActivity 6.13
- MAPKAPK2 (MAPK activated protein kinase 2): inhibitor; biochemical pActivity 6.32
- MAPK11 (mitogen-activated protein kinase 11): biochemical pActivity 6.52
- MAPK13 (mitogen-activated protein kinase 13): biochemical pActivity 6.52
- PIK3CD (phosphatidylinositol-4,5-bisphosphate 3-kinase catalytic subunit delta): inhibitor; biochemical pActivity 6.89
- MERTK (MER proto-oncogene, tyrosine kinase): inhibitor; biochemical pActivity 5.89
- CSNK1E (casein kinase 1 epsilon): inhibitor; biochemical pActivity 5.8
- MAPK12 (mitogen-activated protein kinase 12): biochemical pActivity 6.52
- MAPK14 (mitogen-activated protein kinase 14): inhibitor; biochemical pActivity 6.14
